Set: NCI-H69
Species: Homo sapiens
Database: Harmonizome dataset Sanger Dependency Map Cancer Cell Line Proteomics
Description: Human Caucasian lung small cell carcinoma cell line. (Experimental Factor Ontology, EFO_0002300)
Link: https://cellmodelpassports.sanger.ac.uk/passports/SIDM01121
Set type: cell line
Association: gene-cell line associations by differential expression of genes across cell lines
Measurement: protein expression by mass spectrometry

Higher abundance (98):
- ARPIN (actin related protein 2/3 complex inhibitor)
- IPO9 (importin 9)
- VTN (vitronectin)
- TRIM16 (tripartite motif containing 16)
- GOLIM4 (golgi integral membrane protein 4)
- KANK1 (KN motif and ankyrin repeat domains 1)
- DST (dystonin)
- NXF1 (nuclear RNA export factor 1)
- CKAP5 (cytoskeleton associated protein 5)
- CHAF1B (chromatin assembly factor 1 subunit B)
- MAZ (MYC associated zinc finger protein)
- UBE3A (ubiquitin protein ligase E3A)
- STC1 (stanniocalcin 1)
- UBE2T (ubiquitin conjugating enzyme E2 T)
- PDXDC1 (pyridoxal dependent decarboxylase domain containing 1)
- HMGN3 (high mobility group nucleosomal binding domain 3)
- RPAP1 (RNA polymerase II associated protein 1)
- MYO5B (myosin VB)
- NCBP1 (nuclear cap binding protein subunit 1)
- SEH1L (SEH1 like nucleoporin)
- XRCC1 (X-ray repair cross complementing 1)
- ELAVL2 (ELAV like RNA binding protein 2)
- GDI1 (GDP dissociation inhibitor 1)
- NAP1L4 (nucleosome assembly protein 1 like 4)
- HNRNPA1 (heterogeneous nuclear ribonucleoprotein A1)
- APOE (apolipoprotein E)
- MAP1B (microtubule associated protein 1B)
- FUS (FUS DNA/RNA binding protein)
- DAXX (death domain associated protein)
- SMAD4 (SMAD family member 4)
- MATR3 (matrin 3)
- GRPEL2 (GrpE like 2, mitochondrial)
- HAGH (hydroxyacylglutathione hydrolase)
- SPIN1 (spindlin 1)
- NDUFAF3 (NADH:ubiquinone oxidoreductase complex assembly factor 3)
- HNRNPAB (heterogeneous nuclear ribonucleoprotein A/B)
- IPO8 (importin 8)
- TBCC (tubulin folding cofactor C)
- MYL6B (myosin light chain 6B)
- ASCC3 (activating signal cointegrator 1 complex subunit 3)
- CBX5 (chromobox 5)
- GGCT (gamma-glutamylcyclotransferase)
- UBR7 (ubiquitin protein ligase E3 component n-recognin 7)
- GPRIN1 (G protein regulated inducer of neurite outgrowth 1)
- INPPL1 (inositol polyphosphate phosphatase like 1)
- GGACT (gamma-glutamylamine cyclotransferase)
- NCBP2 (nuclear cap binding protein subunit 2)
- HSD17B13 (hydroxysteroid 17-beta dehydrogenase 13)
- PHIP (PHIP subunit of CUL4-Ring ligase complex)
- PCDH9 (protocadherin 9)
- EPB41L3 (erythrocyte membrane protein band 4.1 like 3)
- NUSAP1 (nucleolar and spindle associated protein 1)
- RRM1 (ribonucleotide reductase catalytic subunit M1)
- DHPS (deoxyhypusine synthase)
- TPP2 (tripeptidyl peptidase 2)
- MADD (MAP kinase activating death domain)
- PSIP1 (PC4 and SRSF1 interacting protein 1)
- CHORDC1 (cysteine and histidine rich domain containing 1)
- RBM10 (RNA binding motif protein 10)
- SAAL1 (serum amyloid A like 1)
- MDP1 (magnesium dependent phosphatase 1)
- TMC5 (transmembrane channel like 5)
- TXNL1 (thioredoxin like 1)
- CKB (creatine kinase B)
- LPGAT1 (lysophosphatidylglycerol acyltransferase 1)
- KIFC1 (kinesin family member C1)
- SUPT16H (SPT16 homolog, facilitates chromatin remodeling subunit)
- BCLAF1 (BCL2 associated transcription factor 1)
- ZNRF2 (zinc and ring finger 2)
- REPS1 (RALBP1 associated Eps domain containing 1)
- LYRM7 (LYR motif containing 7)
- FEN1 (flap structure-specific endonuclease 1)
- NAV1 (neuron navigator 1)
- LMAN1 (lectin, mannose binding 1)
- SH3GLB2 (SH3 domain containing GRB2 like, endophilin B2)
- F5 (coagulation factor V)
- PDXP (pyridoxal phosphatase)
- LIG3 (DNA ligase 3)
- REXO2 (RNA exonuclease 2)
- CDK4 (cyclin dependent kinase 4)
- NDUFAF4 (NADH:ubiquinone oxidoreductase complex assembly factor 4)
- CEP131 (centrosomal protein 131)
- YWHAH (tyrosine 3-monooxygenase/tryptophan 5-monooxygenase activation protein eta)
- FUCA2 (alpha-L-fucosidase 2)
- NAPG (NSF attachment protein gamma)
- NCAPD3 (non-SMC condensin II complex subunit D3)
- TAGLN3 (transgelin 3)
- CALB1 (calbindin 1)
- GTPBP1 (GTP binding protein 1)
- POLR2K (RNA polymerase II, I and III subunit K)
- NUP50 (nucleoporin 50)
- COL2A1 (collagen type II alpha 1 chain)
- KLC1 (kinesin light chain 1)
- SMCHD1 (structural maintenance of chromosomes flexible hinge domain containing 1)
- HYOU1 (hypoxia up-regulated 1)
- CIRBP (cold inducible RNA binding protein)
- ARHGEF2 (Rho/Rac guanine nucleotide exchange factor 2)
- TUBB2B (tubulin beta 2B class IIb)

Lower abundance (99):
TSC22D4, SLC16A1, DCTN5, LONP2, ETFB, LACTB, PPP1R16A, C1orf174, OSBPL8, DYSF, RPUSD3, GRM5, NOC4L, RPP25L, NOMO1, NCKIPSD, PLEC, GLG1, UBE2H, LRRFIP2, NCOA5, DPM3, STX4, FAM162A, S100A10,
LLGL1, TYMP, SIRT5, AGTRAP, TADA1, PARN, NT5C3B, ANK3, TEX2, OPTN, ARPC1B, ITGAV, ZDHHC5, NF2, NOVA1, HADHA, UTP6, FBXO11, SLC1A5, TMEM201, TIMMDC1, PML, ITGA6, PI4K2A, CWC22,
CA14, TM9SF1, VMP1, DEGS1, SOX6, TIPE3, ETFA, SLAIN2, PAH, SACK1B, WIPF1, FLOT2, AK4, LRRC37A5P, BET1L, RAD18, GNG12, STAT2, CPOX, ECHS1, ACY1, CD99, CDS1, TMEM109, AK2,
GYG1, PDZK1IP1, TRIM47, BRCC3, DHX38, HEATR1, BAG2, SNTA1, TXNDC12, HADHB, TAF12, NAPB, CAPZA1, ARRB1, MBNL1, NYX, CAPZB, CCDC33, SCPEP1, NOB1, TPD52L2, ANKRD10, PCYT1A, MBOAT7
